# membrane invagination

Organism: Homo sapiens
Source: Gene Ontology annotations
Aspect: biological process
Evidence codes: IBA biological aspect of ancestor; IDA direct assay; IEA electronic annotation; IMP mutant phenotype; ISS sequence or structural similarity

The infolding of a membrane.

Genes annotated directly (6):
- CHMP2A (charged multivesicular body protein 2A): involved in, IMP PMID:24878737
- CHMP4A (charged multivesicular body protein 4A): involved in, IMP PMID:24878737
- FCHO2 (FCH and mu domain containing endocytic adaptor 2): involved in, ISS; IEA
- FNBP1L (formin binding protein 1 like): involved in, IDA PMID:20730103; IBA
- HGS (hepatocyte growth factor-regulated tyrosine kinase substrate): involved in, IMP PMID:18767904
- SNX3 (sorting nexin 3): involved in, IDA PMID:18767904

Further genes annotated to more specific terms (40):
BIN2, CDC42, ALKBH4, XKR7, ARHGAP12, THBS1, SNX9, ELMO1, SPIRE1, MYH9, SPIRE2, SNX33, BECN1, VAMP7, CLCN2, RAC1, ADGRB1, XKR6, AURKB, ARF1, GULP1, XKR4, RHOA, ITGAM, MEGF10,
GSN, ARHGAP25, PLK1, ITGB2, SMURF1, FCGR1A, HAVCR1, SNX18, SH3BP1, CD36, AIF1, XKR8, MARCO, DOCK1, MSR1

Identifier: GO:0010324
Parent terms: is a membrane organization
Child terms with annotated genes: engulfment of target by autophagosome (1); plasma membrane invagination (39)
